Kinase: PKN2 (protein kinase N2)
Species: Homo sapiens
Database: KEA3, ARCHS4.coexp library
Content: genes co-expressed with the kinase across public RNA-seq samples

Co-expressed genes (300):
TRIP12, TCF20, FAM120A, MRPS18CP4, OGT, FRYL, ORC2, CPS1, LRPPRC, ANLN, ZNF644, ESYT2, ELK4, NOTCH2, CNOT1, RBMX, SERBP1, YES1, ROCK1, CPD, NDC1, UGGT1, UTP20, DICER1, ASXL2,
FUBP1, CHML, OPA1, HNRNPA1P36, PHF20L1, FAR1, CHD1, BLTP1, ECPAS, ARHGAP29, BCLAF1, NFAT5, ASH1L, PRKDC, TJP1, INTS6, SELENOI, BIRC6, TAOK1, ZNF507, DOCK1, KAT6A, UBR3, ITPRID2, RPL31P20,
IPO5, CEP120, ITGAV, CAST, GNG12, ELOCP19, EIF4G2, SRSF11, DDX21, MCL1, HNRNPU, PPP4R1, SH3D19, LPGAT1, DOCK5, HSPA9, HEATR1, ITGB1, ATG12, KIF11, PHF3, TEAD1, FAT1, PAPOLA, CENPF,
ASCC3, HUWE1, U2SURP, DEPDC1, XPO1, AFF4, TARS1, URI1, CLTC, PRR14L, LARP4, PDS5A, BOD1L1, SYNE2, NIPBL, MME, UBE3C, PTAR1, TMED5, NUP205, AHNAK, RB1CC1, UBR5, TXNDC8, NSD1,
SETX, APAF1, ARHGEF12, CEP192, RANBP2, ARHGAP5, OSBPL8, NUP153, NUP50, UBR2, RYK, MIB1, RAD21, UBR4, MTR, USP24, NR2C2, DIS3, VPS13A, PAXBP1, CEP350, MED13, DMXL1, KIF20B, NCAPG,
MED13L, LRRK2, SCAF8, STEAP4, ICE1, PPP4R2, RIC1, PCNX1, MGAM, KLHL15, SSH2, KTN1, ZMYM4, AHCTF1, MKLN1, NCKAP1, PLCG2, USP34, UBE2V2P4, ANKRD17, SPOPL, ZNRF2, LAMA1, LIFR, PCF11,
STAG1, EXO1, AP1G1, NIN, CREBZF, LHX4, KMT2C, IGF2R, RBM26, MDN1, ERBIN, MGA, MBNL3, CCDC14, SPG11, PHIP, ZFP91, CD2AP, KPNB1, GTF3C4, TOPBP1, WDR26, KIF23, NAMPT, HECTD1,
ARFGEF1, PTBP3, TNPO1, DSG2, HAUS6, ZC3H11A, PPP4R3A, ITCH, SETD2, SF3B1, TYW1, RBM15, USP15, SFPQ, GOLGA4, WDR95P, TASOR2, RPL7L1P3, TMEM131, LRBA, NEK2P4, RIF1, SORL1, ADAM10, PICALM,
IPO7, DDX3X, EPB41, IQGAP1, BZW2, MYCBP2, LMAN1, SMG1P1, ZNF550, KNTC1, YOD1, KIF13A, ARL5B, SOS2, SMC4, PIK3C2A, HS2ST1, ATM, RBM12B, SMG1, RAD23B, NUP155, RLIM, TWF1, LGR4,
TRIO, KIF14, SMC2, SEPTIN10, RC3H2, B4GALNT2, SLC30A1, IL6ST, SMCHD1, ROCK2, TASOR, XRN1, CDK12, ZDHHC20, AFF1, MACF1, DDX17, ASPM, PSME4, RICTOR, ZBTB37, MYOF, KIF5B, TPR, CANX,
STX8P1, WAPL, ACAP2, GOLGB1, VPS13C, ECT2, VPS13D, GPSM2, SMC5, EIF4B, BPNT2, TAF1, DLG1, WNK1, PHLDB2, POLQ, ATAD2, CKAP5, LNPEP, ATP11B, DHX9, MYSM1, WDFY3, BRWD3, DNAJC13,
GSPT1, ZNF664, CAND1, CD46, EIF3A, DNAJC10, SLC38A2, TM9SF3, DIAPH3, CTNND1, FCHO2, NUFIP2, MAP3K2, PANK3, UHMK1, QSER1, MXD1, RNF169, SLK, PPP1R15B, UTRN, SP1, TMPO, STRN, ARL5A
